Phenotype: normal cellular glycine level
Species: Schizosaccharomyces pombe
Database: PomBase single-locus phenotype annotations
Description: A cell phenotype observed in the vegetative growth phase of the life cycle in which the amount of L-glycine measured in the cell is normal (i.e. indistinguishable from wild type).
Identifier: FYPO:0001637
Synonyms: normal cellular glycine level during vegetative growth; normal cellular L-glycine level; normal level of glycine in cell
Parent terms: is a normal level of substance in cell during vegetative growth
Child terms with annotated genes: normal vacuolar glycine level (2)

Genes whose perturbation gives this phenotype (4):
- vma1 (V-type ATPase V1 domain-containing subunit A): vma1delta (deletion, Substance quantification) PMID:19734666
- tsc2 (Rheb GAP, tuberin Tsc2): tsc2delta (deletion, Substance quantification) PMID:14718525
- atg22 (vacuolar amino acid transmembrane transporter Atg22): atg22delta (deletion, Substance quantification) PMID:21307582
- tsc1 (Rheb GAP, hamartin Tsc1): tsc1delta (deletion, Substance quantification) PMID:14718525
